# VORINOSTAT

Organism: Homo sapiens
Source: Enrichr library DGIdb Drug Targets 2024
Set type: protein targets of a drug or compound
Resource: https://dgidb.org/

Genes (39):
- ACE (angiotensin I converting enzyme)
- BAP1 (BRCA1 associated deubiquitinase 1)
- BRAF (B-Raf proto-oncogene, serine/threonine kinase)
- CFTR (CF transmembrane conductance regulator)
- GMNN (geminin DNA replication inhibitor)
- GNA11 (G protein subunit alpha 11)
- HDAC1 (histone deacetylase 1)
- HDAC10 (histone deacetylase 10)
- HDAC11 (histone deacetylase 11)
- HDAC2 (histone deacetylase 2)
- HDAC3 (histone deacetylase 3)
- HDAC4 (histone deacetylase 4)
- HDAC5 (histone deacetylase 5)
- HDAC6 (histone deacetylase 6)
- HDAC7 (histone deacetylase 7)
- HDAC8 (histone deacetylase 8)
- HDAC9 (histone deacetylase 9)
- IDH1 (isocitrate dehydrogenase (NADP(+)) 1)
- NFE2L2 (NFE2 like bZIP transcription factor 2)
- NR0B1 (nuclear receptor subfamily 0 group B member 1)
- PAX8 (paired box 8)
- PTEN (phosphatase and tensin homolog)
- RB1 (RB transcriptional corepressor 1)
- TP53 (tumor protein p53)
- TUBA1A (tubulin alpha 1a)
- TUBA1B (tubulin alpha 1b)
- TUBA1C (tubulin alpha 1c)
- TUBA3C (tubulin alpha 3c)
- TUBA3D (tubulin alpha 3d)
- TUBA3E (tubulin alpha 3e)
- TUBB (tubulin beta class I)
- TUBB1 (tubulin beta 1 class VI)
- TUBB2A (tubulin beta 2A class IIa)
- TUBB2B (tubulin beta 2B class IIb)
- TUBB3 (tubulin beta 3 class III)
- TUBB4A (tubulin beta 4A class IVa)
- TUBB4B (tubulin beta 4B class IVb)
- TUBB6 (tubulin beta 6 class V)
- TUBB8 (tubulin beta 8 class VIII)
